generation of catalytic spliceosome for second transesterification step
Saccharomyces cerevisiae S288C, Gene Ontology annotations

Conformational rearrangement of the spliceosomal complex containing the RNA products from the 1st step of splicing to form the catalytic site for the second step of splicing.

Identifier: GO:0000350
Synonyms: formation of catalytic spliceosome for second transesterification step
Parent terms: is a protein-RNA complex assembly; part of spliceosomal conformational changes to generate catalytic conformation
Child terms with annotated genes: alignment of 3' and 5' splice sites of mRNA (2)
Aspect: biological process
Evidence codes: IBA biological aspect of ancestor; IDA direct assay; IEA electronic annotation; IGI genetic interaction; IMP mutant phenotype

Genes annotated directly (13):
- SNR6 (ncRNA): involved in, IMP PMID:22408182
- ISY1 (Isy1p): involved in, IMP PMID:10094305; IEA; IBA
- SLU7 (mRNA splicing protein SLU7): involved in, IDA PMID:12212850
- PRP16 (DEAH-box RNA helicase PRP16): involved in, IMP PMID:16103217; IMP PMID:1825134
- PRP45 (mRNA splicing protein PRP45): involved in, IGI with NTC20 PMID:19016306; IGI with PRP22 PMID:19016306; IGI with SLU7 PMID:19016306; IGI with CDC40 PMID:19016306; 5 more
- YJU2 (mRNA splicing protein YJU2): involved in, IDA PMID:23438600; IEA
- PRP8 (U4/U6-U5 snRNP complex subunit PRP8): involved in, IMP PMID:22408182; IMP PMID:26968627
- SNR7-S (ncRNA): involved in, IMP PMID:9430647
- PRP22 (DEAH-box ATP-dependent RNA helicase PRP22): involved in, IDA PMID:12212850; IMP PMID:22408182
- CEF1 (Cef1p): involved in, IMP PMID:22408182
- CDC40 (Cdc40p): involved in, IGI with SNR7-L PMID:10999606; IMP PMID:10999606
- PRP18 (mRNA splicing protein PRP18): involved in, IDA PMID:12212850; IBA
- SNR7-L (ncRNA): involved in, IMP PMID:9430647
